Phenotype: thermorecovery abnormal
Species: Caenorhabditis elegans
Database: WormBase phenotype annotations
Description: Animals exhibit an abnormal recovery from heat stress, compared to controls.
Identifier: WBPhenotype:0002645
Synonyms: heat stress recovery abnormal
Parent terms: is a organism temperature response variant
Child terms with annotated genes: thermorecovery reduced (1)

Genes whose perturbation gives this phenotype (2):
- F41H10.5 (TLC domain-containing protein): (RNAi) WBPaper00061238
- hda-6 (Histone deacetylase 6;UBP-type domain-containing protein;histone deacetylase): (RNAi) WBPaper00061238

Further genes annotated to more specific terms (1):
hsf-1
